cGMP binding
Mus musculus, Gene Ontology annotations

Binding to cGMP, the nucleotide cyclic GMP (guanosine 3',5'-cyclophosphate).

Identifier: GO:0030553
Synonyms: 3',5' cGMP binding; 3',5'-cGMP binding; cyclic GMP binding
Parent terms: is a cyclic nucleotide binding; is a guanyl ribonucleotide binding; is a anion binding
Aspect: molecular function
Evidence codes: IBA biological aspect of ancestor; IC inferred by curator; IDA direct assay; IEA electronic annotation; IMP mutant phenotype; ISO sequence orthology; ISS sequence or structural similarity

Genes annotated directly (12):
- Pde2a (phosphodiesterase 2A, cGMP-stimulated): enables, IDA PMID:12271124; IMP PMID:15210692; ISO
- Pde5a (phosphodiesterase 5A, cGMP-specific): enables, IDA PMID:12554648; IDA PMID:18534985
- Cnga3 (cyclic nucleotide gated channel alpha 3): enables, IBA; ISO
- Pde6h (phosphodiesterase 6H, cGMP-specific, cone, gamma): enables, IEA
- Cngb3 (cyclic nucleotide gated channel beta 3): enables, IC PMID:10662822; IBA; IEA; ISO
- Pde6g (phosphodiesterase 6G, cGMP-specific, rod, gamma): enables, IEA
- Pde11a (phosphodiesterase 11A): enables, ISS; IEA; ISO
- Cnga4 (cyclic nucleotide gated channel alpha 4): enables, IBA; ISO
- Cnga1 (cyclic nucleotide gated channel alpha 1): enables, ISS; IBA; ISO; IEA
- Cngb1 (cyclic nucleotide gated channel beta 1): enables, ISS; IBA; ISO; IEA
- Cnga2 (cyclic nucleotide gated channel alpha 2): enables, IBA; ISO
- Prkg1 (protein kinase, cGMP-dependent, type I): enables, IDA PMID:10671526
